Organism: Homo sapiens
Source: miEAA, miRWalk GO mature

microRNAs (18):
- hsa-miR-141-3p
- hsa-miR-335-5p
- hsa-miR-205-5p
- hsa-miR-200b-3p
- hsa-miR-215-5p
- hsa-miR-130b-3p
- hsa-miR-200a-3p
- hsa-miR-26b-5p
- hsa-miR-186-5p
- hsa-miR-10b-5p
- hsa-miR-192-5p
- hsa-miR-377-3p
- hsa-miR-17-5p
- hsa-miR-197-3p
- hsa-miR-378a-3p
- hsa-miR-200c-3p
- hsa-miR-429
- hsa-miR-150-5p

microRNA set: GO0033081 regulation of t cell differentiation in thymus
